Organism: Drosophila melanogaster
Source: FlyEnrichr library GO Biological Process GeneRIF Predicted zscore
Set type: genes predicted for the term from their co-expression with genes already linked to it

Genes (34):
- numb (numb)
- grh (grainy head)
- Delta (delta)
- Utx (Utx histone demethylase)
- Psi (P-element somatic inhibitor)
- PlexB (Plexin B)
- TBPH (TAR DNA-binding protein-43 homolog)
- AGO1 (Argonaute-1)
- Sxl (Sex lethal)
- Wnt5 (Wnt oncogene analog 5)
- aPKC (atypical protein kinase C)
- pyr (pyramus)
- gammaTub23C (gamma-Tubulin at 23C)
- HnRNP-K (Heterogeneous nuclear ribonucleoprotein K)
- dpn (deadpan)
- exd (extradenticle)
- SoxN (SoxNeuro)
- Inx2 (Innexin 2)
- su(f) (suppressor of forked)
- Eph (Eph receptor tyrosine kinase)
- spdo (sanpodo)
- MED24 (Mediator complex subunit 24)
- noc (no ocelli)
- CtBP (C-terminal Binding Protein)
- alpha-Cat (alpha Catenin)
- snRNP-U1-70K (small ribonucleoprotein particle U1 subunit 70K)
- RNaseX25 (Ribonuclease X25)
- rump (rumpelstiltskin)
- Ada3 (transcriptional Adaptor 3)
- Acn (Acinus)
- jing (jing)
- trn (tartan)
- pon (partner of numb)
- Inx3 (Innexin 3)

Set: dsRNA transport (GO:0033227)
